Esrrb (estrogen related receptor, beta) (part 4 of 4)
Mus musculus, TFLink, small- and large-scale evidence

Targets, continued:
Setd2, Setd3, Setd5, Setd7, Setx, Sez6, Sez6l2, Sf1, Sf3a1, Sf3a3, Sf3b3, Sf3b4, Sf3b6, Sfi1, Sfmbt1, Sfmbt2, Sfn, Sfpq, Sfr1, Sfrp1, Sfrp2, Sfrp4, Sfswap, Sft2d1, Sfta2,
Sftpd, Sfxn1, Sfxn2, Sfxn4, Sfxn5, Sgcb, Sgcg, Sgf29, Sgk1, Sgk2, Sgk3, Sgms1, Sgo1, Sgpl1, Sgpp2, Sgsh, Sgsm1, Sgsm2, Sgsm3, Sgtb, Sh2b1, Sh2b2, Sh2b3, Sh2d5, Sh3bgr,
Sh3bgrl, Sh3bgrl2, Sh3bp1, Sh3bp2, Sh3bp4, Sh3bp5l, Sh3d19, Sh3gl1, Sh3gl2, Sh3glb1, Sh3kbp1, Sh3pxd2a, Sh3rf1, Sh3rf3, Sh3tc1, Sh3tc2, Sh3yl1, Shank1, Shank2, Shank3, Shb, Shbg, Shc1, Shc2, Shc3,
Shc4, Shcbp1, Shcbp1l, Shd, Shf, Shfl, Shisa2, Shisa5, Shisa7, Shisa8, Shisal1, Shkbp1, Shld1, Shld2, Shmt1, Shmt2, Shoc2, Shpk, Shprh, Shq1, Shroom1, Shroom2, Shroom3, Shroom4, Shtn1,
Siae, Siah1a, Siah2, Sidt2, Siglec5, Sigmar1, Sik1, Sik2, Sik3, Sike1, Sil1, Sim2, Simc1, Sin3a, Sinhcaf, Sipa1l1, Sipa1l3, Sir2l1, Siral2, Sirpa, Sirt1, Sirt2, Sirt3, Sirt4, Sirt5,
Sirt6, Siva1, Six1, Six2, Six3, Six4, Six5, Six6, Ska1, Ska2, Ska3, Skap1, Skap2, Ski, Skic3, Skic8, Skida1, Skil, Skint8, Skor1, Skp1, Skp2, Slain1, Slain2, Slbp,
Slc10a3, Slc10a7, Slc11a1, Slc11a2, Slc12a2, Slc12a4, Slc12a5, Slc12a6, Slc12a7, Slc12a8, Slc13a2, Slc13a4, Slc13a5, Slc14a1, Slc15a1, Slc15a4, Slc15a5, Slc16a1, Slc16a10, Slc16a11, Slc16a13, Slc16a14, Slc16a3, Slc16a4, Slc16a5,
Slc16a6, Slc16a9, Slc17a5, Slc17a6, Slc17a9, Slc18a3, Slc18b1, Slc19a1, Slc19a2, Slc19a3, Slc1a1, Slc1a3, Slc1a4, Slc1a5, Slc1a7, Slc20a1, Slc20a2, Slc22a14, Slc22a15, Slc22a17, Slc22a23, Slc22a4, Slc22a5, Slc22a7, Slc22a8,
Slc23a1, Slc23a4, Slc24a2, Slc25a1, Slc25a11, Slc25a12, Slc25a13, Slc25a14, Slc25a15, Slc25a16, Slc25a19, Slc25a20, Slc25a21, Slc25a22, Slc25a23, Slc25a25, Slc25a26, Slc25a27, Slc25a28, Slc25a29, Slc25a3, Slc25a30, Slc25a32, Slc25a34, Slc25a35,
Slc25a36, Slc25a39, Slc25a4, Slc25a40, Slc25a42, Slc25a45, Slc25a46, Slc25a48, Slc25a5, Slc25a51, Slc25a53, Slc26a11, Slc26a3, Slc26a5, Slc26a6, Slc26a8, Slc27a1, Slc27a2, Slc27a3, Slc27a5, Slc27a6, Slc28a3, Slc29a1, Slc29a3, Slc2a1,
Slc2a12, Slc2a13, Slc2a3, Slc2a4, Slc2a5, Slc2a6, Slc2a7, Slc30a10, Slc30a2, Slc30a3, Slc30a4, Slc30a6, Slc30a7, Slc30a9, Slc31a2, Slc33a1, Slc33a2, Slc34a2, Slc34a3, Slc35a1, Slc35a2, Slc35a3, Slc35a4, Slc35a5, Slc35b2,
Slc35b4, Slc35d1, Slc35e2, Slc35e3, Slc35f2, Slc35f3, Slc35f5, Slc35g1, Slc35h1, Slc36a1, Slc36a4, Slc37a1, Slc37a2, Slc38a1, Slc38a10, Slc38a11, Slc38a2, Slc38a3, Slc38a7, Slc38a8, Slc38a9, Slc39a1, Slc39a10, Slc39a11, Slc39a13,
Slc39a14, Slc39a2, Slc39a3, Slc39a4, Slc39a6, Slc39a7, Slc39a9, Slc3a2, Slc40a1, Slc41a1, Slc41a2, Slc43a1, Slc43a3, Slc44a1, Slc44a2, Slc44a3, Slc44a4, Slc44a5, Slc45a1, Slc45a3, Slc45a4, Slc46a1, Slc46a2, Slc46a3, Slc47a1,
Slc49a3, Slc49a4, Slc4a11, Slc4a1ap, Slc4a2, Slc4a3, Slc4a5, Slc4a7, Slc4a8, Slc4a9, Slc50a1, Slc51a, Slc51b, Slc52a2, Slc5a11, Slc5a2, Slc5a3, Slc5a4a, Slc5a6, Slc5a8, Slc5a9, Slc60a1, Slc60a2b, Slc60a2c, Slc61a1,
Slc66a1, Slc66a2, Slc66a3, Slc67a2, Slc68a2, Slc6a11, Slc6a12, Slc6a16, Slc6a17, Slc6a19, Slc6a2, Slc6a20a, Slc6a21, Slc6a5, Slc6a6, Slc6a7, Slc6a8, Slc6a9, Slc71a2, Slc72a1, Slc75a1, Slc7a1, Slc7a10, Slc7a2, Slc7a3,
Slc7a4, Slc7a5, Slc7a6os, Slc7a7, Slc7a9, Slc8b1, Slc9a1, Slc9a2, Slc9a3, Slc9a5, Slc9a7, Slc9a8, Slc9b1, Slc9d1, Slco1a5, Slco2a1, Slco2b1, Slco3a1, Slco4a1, Slco5a1, Slf1, Slfn8, Slfn9, Slirp, Slit1,
Slit2, Slit3, Slitrk2, Slitrk3, Slitrk5, Slk, Slmap, Slpi, Sltm, Slu7, Slx4, Slx4ip, Smad1, Smad2, Smad3, Smad4, Smad6, Smad7, Smagp, Smap1, Smap2, Smarca1, Smarca4, Smarca5, Smarcb1,
Smarcc1, Smarcd1, Smarcd2, Smarcd3, Smarce1, Smbd1, Smc1a, Smc1b, Smc3, Smc4, Smc6, Smchd1, Smco2, Smcr8, Smdt1, Smg1, Smg5, Smg6, Smg7, Smg8, Smg9, Smim1, Smim10l2a, Smim11, Smim12,
Smim13, Smim14, Smim15, Smim19, Smim20, Smim22, Smim26, Smim3, Smim30, Smim40, Smim43, Smim5, Smim7, Smim8, Smn1, Smo, Smoc1, Smoc2, Smox, Smpd1, Smpd2, Smpd4, Smpd5, Smpdl3b, Smpx,
Sms, Smtnl2, Smurf1, Smurf2, Smyd2, Smyd3, Smyd4, Smyd5, Snai1, Snai2, Snai3, Snap23, Snap29, Snap47, Snap91, Snapc3, Snapc4, Snapc5, Snapin, Snca, Snd1, Sned1, Snf8, Snhg16, Snip1,
Snn, Snph, Snrk, Snrnp200, Snrnp25, Snrnp27, Snrnp35, Snrnp40, Snrnp48, Snrnp70, Snrpa, Snrpa1, Snrpb2, Snrpc, Snrpd1, Snrpd3, Snrpe, Snrpf, Snrpg, Snrpn, Sntb2, Snurf, Snx1, Snx10, Snx11,
Snx12, Snx13, Snx14, Snx15, Snx16, Snx17, Snx18, Snx19, Snx21, Snx22, Snx24, Snx25, Snx29, Snx3, Snx30, Snx6, Snx8, Snx9, Soat1, Soat2, Sobp, Socs2, Socs4, Socs5, Socs6,
Socs7, Sod1, Sod2, Sod3, Son, Sorbs2, Sorbs3, Sorcs2, Sord, Sorl1, Sort1, Sos1, Sos2, Sowahb, Sowahd, Sox1, Sox10, Sox11, Sox12, Sox13, Sox14, Sox15, Sox17, Sox18, Sox21,
Sox30, Sox4, Sox5, Sox6, Sox7, Sox8, Sox9, Sp1, Sp140l2, Sp2, Sp3, Sp4, Sp8, Spaar, Spaca1, Spaca3, Spaca6, Spaca7b, Spag1, Spag16, Spag4, Spag5, Spag7, Spag9, Sparc,
Spart, Spast, Spata1, Spata13, Spata17, Spata18, Spata2, Spata25, Spata2l, Spata3, Spata31, Spata31e2, Spata31e3, Spata33, Spata45, Spata6, Spata6l, Spata7, Spats1, Spats2, Spats2l, Spc24, Spc25, Spcs1, Spcs2,
Spcs3, Spdya, Spdye4b, Spdye4c, Specc1, Spef1, Speg, Spesp1, Spg11, Spg7, Sphk1, Spic, Spice1, Spidr, Spin4, Spink1, Spink10, Spink13, Spink14, Spink6, Spint1, Spint2, Spint4, Spmap2, Spmap2l,
Spmip2, Spmip7, Spmip8, Spns1, Spns2, Spo11, Spock1, Spon2, Spopl, Spp1, Sppl2a, Sppl2b, Sppl3, Spred1, Spred2, Spred3, Spring1, Sprr1a, Sprr2k, Spry1, Spry2, Spry4, Spryd3, Spryd4, Spryd7,
Spsb1, Spsb3, Spta1, Sptan1, Sptb, Sptbn1, Sptbn4, Sptlc2, Sptssa, Sptssb, Spty2d1, Sqle, Sqstm1, Sra1, Srarp, Src, Srcap, Srcin1, Srd5a1, Srd5a2, Srd5a3, Srebf1, Srebf2, Srek1ip1, Srf,
Srgap1, Srgap2, Srgn, Sri, Srl, Srm, Srms, Srp14, Srp19, Srp68, Srp72, Srp9, Srpk1, Srpk2, Srpra, Srr, Srrm1, Srrm2, Srrm3, Srrm4, Srrt, Srsf1, Srsf10, Srsf11, Srsf12,
Srsf2, Srsf3, Srsf4, Srsf5, Srsf7, Srsf9, Srxn1, Ss18, Ss18l2, Ssbp1, Ssbp2, Ssbp3, Ssc4d, Ssh1, Ssh2, Ssh3, Ssmem1, Sspn, Sspo, Ssr1, Ssr2, Ssr4, Ssrp1, Sstr3, Sstr4,
Sstr5, Ssu2, Ssu72, Ssx2ip, St3gal3, St3gal4, St3gal6, St6gal1, St6galnac2, St6galnac3, St6galnac4, St6galnac6, St7, St7l, St8sia1, St8sia2, St8sia3, St8sia5, St8sia6, Stab1, Stag1, Stag2, Stag3, Stam, Stambpl1,
Stap2, Stard10, Stard13, Stard3, Stard4, Stard5, Stard6, Stard7, Stard9, Stat3, Stat5a, Stat5b, Stat6, Stau1, Stau2, Stc1, Stc2, Steap1, Steap2, Steap3, Steap4, Stil, Stim1, Stim2, Stimate,
Stk11, Stk11ip, Stk16, Stk24, Stk25, Stk31, Stk32a, Stk32b, Stk35, Stk38, Stk38l, Stk39, Stk4, Stkld1, Stmn1, Stmnd1, Stn1, Stom, Stoml2, Ston1, Ston2, Stox2, Stpg1, Stpg2, Stpg3,
Stpg4, Stra6, Stra6l, Stra8, Strada, Stradb, Strbp, Strip1, Strip2, Strn, Strn3, Strn4, Stt3a, Stt3b, Stub1, Stum, Stx11, Stx12, Stx16, Stx18, Stx1a, Stx1b, Stx3, Stx4a, Stx5a,
Stx7, Stx8, Stxbp1, Stxbp2, Stxbp3, Stxbp4, Stxbp5, Stxbp5l, Stxbp6, Styk1, Styx, Styxl1, Sub1, Sucla2, Suclg1, Suclg2, Sucnr1, Suco, Suds3, Sufu, Sugct, Sugp1, Sugp2, Sugt1, Sulf1,
Sulf2, Sult5a1, Sult6b1, Sumf1, Sumo1, Sumo2, Sumo3, Sun1, Sun2, Suox, Supt16, Supt20, Supt3, Supt5, Supt7l, Supv3l1, Surf1, Surf2, Surf4, Surf6, Susd1, Susd3, Susd4, Susd6, Suz12,
Sv2c, Svil, Svop, Svopl, Svs5, Swap70, Swi5, Swsap1, Swt1, Sybu, Syce2, Sycn, Sycp3, Syde1, Syde2, Syf2, Syn1, Syn2, Syn3, Syna, Sync, Syncrip, Syndig1, Syndig1l, Syne2,
Syne3, Syne4, Syngap1, Syngr1, Syngr2, Syngr3, Syngr4, Synj1, Synj2, Synj2bp, Synpo, Synpo2, Synrg, Syp, Sypl2, Sys1, Syt1, Syt11, Syt12, Syt2, Syt3, Syt6, Syt7, Syt8, Sytl2,
Szrd1, Szt2, T, Taar2, Taar7f, Tab2, Tab3, Tac1, Tacc1, Tacc2, Tacc3, Taco1, Tada1, Tada3, Taf1, Taf10, Taf11, Taf15, Taf1b, Taf1c, Taf1d, Taf3, Taf4, Taf5, Taf6,
Taf6l, Taf8, Taf9, Taf9b, Tafa2, Tafa3, Tafa4, Tagln2, Tagln3, Tal1, Tal2, Taldo1, Tanc1, Tanc2, Tango2, Tank, Taok1, Taok2, Taok3, Tap1, Tap2, Tapbp, Tapt1, Tarbp2, Tardbp,
Tarm1, Tars2, Tars3, Tas1r1, Tasor, Tasor2, Tasp1, Tatdn1, Tatdn2, Tatdn3, Tax1bp1, Tax1bp3, Tbata, Tbc1d1, Tbc1d10a, Tbc1d10b, Tbc1d10c, Tbc1d12, Tbc1d13, Tbc1d14, Tbc1d15, Tbc1d17, Tbc1d19, Tbc1d20, Tbc1d22a,
Tbc1d24, Tbc1d25, Tbc1d2b, Tbc1d31, Tbc1d32, Tbc1d4, Tbc1d5, Tbc1d7, Tbc1d8, Tbc1d8b, Tbc1d9, Tbc1d9b, Tbcb, Tbcc, Tbccd1, Tbcd, Tbce, Tbcel, Tbk1, Tbkbp1, Tbl1x, Tbl1xr1, Tbl2, Tbl3, Tbp,
Tbpl1, Tbrg1, Tbrg4, Tbx15, Tbx18, Tbx3, Tbx4, Tbx5, Tbxa2r, Tc2n, Tcaf1, Tcaf2, Tcaim, Tcam1, Tcap, Tcea1, Tcea2, Tcea3, Tceal5, Tceanc2, Tcerg1, Tcf12, Tcf15, Tcf24, Tcf3,
Tcf4, Tcf7, Tcf7l2, Tchp, Tcim, Tcirg1, Tcl1, Tcn2, Tcof1, Tcp1, Tcta, Tcte2, Tctn3, Tdg, Tdh, Tdp1, Tdp2, Tdpoz2, Tdrd12, Tdrd3, Tdrd5, Tdrd7, Tdrd9, Tead2, Tead3,
Tecpr1, Tecr, Tedc1, Tedc2, Tef, Tefm, Tek, Tekt1, Telo2, Ten1, Tenm2, Tenm3, Tenm4, Tent2, Tent4a, Tent4b, Tent5c, Tep1, Tepsin, Terb1, Terb2, Terf1, Terf2ip, Tert, Tesc,
Tesk1, Tesk2, Tesmin, Tet1, Tet2, Tet3, Tex10, Tex14, Tex15, Tex22, Tex26, Tex261, Tex264, Tex29, Tex30, Tex38, Tex50, Tex9, Tfam, Tfap2b, Tfap2c, Tfap4, Tfb1m, Tfcp2l1, Tfdp2,
Tfe3, Tfeb, Tff2, Tff3, Tfg, Tfip11, Tfpi, Tfr2, Tfrc, Tg, Tgds, Tgfb1, Tgfb1i1, Tgfb2, Tgfbi, Tgfbr1, Tgfbr2, Tgfbr3, Tgfbr3l, Tgfbrap1, Tgif1, Tgif2, Tgm2, Tgm3, Tgm4,
Tgtp1, Tgtp2, Th, Tha1, Thada, Thap12, Thap2, Thap3, Thap4, Thap7, Thbd, Thbs1, Thbs3, Them4, Them6, Them7, Themis, Themis2, Thg1l, Thnsl1, Thoc1, Thoc2l, Thoc3, Thoc6, Thoc7,
Thop1, Thpo, Thra, Thrap3, Thrb, Thsd4, Thsd7a, Thumpd1, Thumpd3, Thyn1, Tia1, Tial1, Tiam1, Tiam2, Ticam2, Ticrr, Tie1, Tifa, Tigar, Tigd2, Tigd3, Tigd5, Timcc, Timeless, Timm10,
Timm13, Timm21, Timm22, Timm23, Timm44, Timm8a1, Timm8b, Timm9, Timmdc1, Timp1, Timp3, Timp4, Tinagl1, Tinf2, Tiparp, Tiprl, Tjap1, Tjp1, Tjp2, Tjp3, Tkt, Tktl2, Tlcd1, Tlcd2, Tlcd3a,
Tlcd3b, Tle1, Tle3, Tle4, Tle5, Tle6, Tlk1, Tlk2, Tll1, Tln1, Tln2, Tlnrd1, Tlr1, Tlr12, Tlr3, Tlx2, Tlx3, Tm2d3, Tm4sf4, Tm4sf5, Tm6sf1, Tm6sf2, Tm7sf2, Tm7sf3, Tm9sf1,
Tm9sf2, Tm9sf3, Tm9sf4, Tma16, Tma7, Tmbim1, Tmbim4, Tmbim6, Tmc3, Tmc5, Tmc6, Tmc7, Tmc8, Tmcc1, Tmcc2, Tmcc3, Tmco4, Tmco6, Tmed1, Tmed10, Tmed2, Tmed3, Tmed4, Tmed7, Tmed9,
Tmeff1, Tmeff2, Tmem101, Tmem102, Tmem106a, Tmem106b, Tmem106c, Tmem108, Tmem109, Tmem11, Tmem115, Tmem116, Tmem117, Tmem120a, Tmem120b, Tmem123, Tmem125, Tmem126a, Tmem126b, Tmem127, Tmem128, Tmem129, Tmem130, Tmem131, Tmem131l,
Tmem132a, Tmem132b, Tmem132e, Tmem135, Tmem138, Tmem140, Tmem141, Tmem143, Tmem144, Tmem145, Tmem147, Tmem14a, Tmem14c, Tmem150a, Tmem150c, Tmem151a, Tmem151b, Tmem154, Tmem156, Tmem160, Tmem161a, Tmem161b, Tmem163, Tmem164, Tmem165,
Tmem167, Tmem167b, Tmem168, Tmem169, Tmem17, Tmem170, Tmem170b, Tmem171, Tmem175, Tmem176a, Tmem176b, Tmem177, Tmem178, Tmem178b, Tmem179, Tmem179b, Tmem18, Tmem183a, Tmem184b, Tmem184c, Tmem185a, Tmem185b, Tmem186, Tmem19, Tmem191,
Tmem192, Tmem196, Tmem198, Tmem198b, Tmem200a, Tmem200c, Tmem201, Tmem203, Tmem204, Tmem205, Tmem208, Tmem212, Tmem215, Tmem216, Tmem217, Tmem217b, Tmem219, Tmem220, Tmem221, Tmem222, Tmem223, Tmem225, Tmem229a, Tmem229b, Tmem231,
Tmem232, Tmem237, Tmem240, Tmem243, Tmem245, Tmem248, Tmem25, Tmem253, Tmem258, Tmem259, Tmem260, Tmem263, Tmem265, Tmem266, Tmem267, Tmem268, Tmem275, Tmem33, Tmem35b, Tmem37, Tmem38a, Tmem38b, Tmem39a, Tmem39b, Tmem40,
Tmem41b, Tmem42, Tmem43, Tmem44, Tmem45a, Tmem47, Tmem53, Tmem59, Tmem62, Tmem63a, Tmem63b, Tmem63c, Tmem64, Tmem65, Tmem67, Tmem69, Tmem70, Tmem72, Tmem74b, Tmem79, Tmem82, Tmem86a, Tmem87a, Tmem87b, Tmem8b,
Tmem9, Tmem91, Tmem94, Tmem97, Tmem98, Tmem9b, Tmf1, Tmie, Tmigd1, Tmod1, Tmod2, Tmpo, Tmppe, Tmprss11g, Tmprss3, Tmprss5, Tmsb10, Tmsb4x, Tmt1a, Tmtc1, Tmtc2, Tmtc4, Tmub1, Tmub2, Tmx1,
Tmx2, Tnc, Tnfaip2, Tnfaip3, Tnfaip6, Tnfaip8, Tnfrsf1a, Tnfrsf21, Tnfrsf22, Tnfrsf9, Tnfsf11, Tnfsf12, Tnfsf13, Tnfsf18, Tnfsf8, Tnfsfm13, Tnik, Tnip1, Tnk1, Tnk2, Tnks2, Tnnc1, Tnnc2, Tnni1, Tnni3,
Tnni3k, Tnnt1, Tnpo1, Tnpo3, Tnrc18, Tnrc6a, Tnrc6b, Tns1, Tns2, Tns3, Tns4, Tob2, Toe1, Tom1l1, Tom1l2, Tomm20, Tomm40, Tomm40l, Tomm5, Tomm7, Tomm70a, Tomt, Top1, Top1mt, Top2a,
Top2b, Top3a, Top3b, Top6bl, Topbp1, Topors, Tor1aip1, Tor1aip2, Tor2a, Tor3a, Tor4a, Tox, Tox3, Tpbg, Tpbgl, Tpcn2, Tpd52, Tpd52l1, Tpd52l2, Tpgs2, Tph1, Tph2, Tpi1, Tpm2, Tpm3,
Tpmt, Tpp1, Tpp2, Tppp3, Tpr, Tpra1, Tprg1l, Tprkb, Tprn, Tpsg1, Tpst1, Tpst2, Tpt1, Tpte, Tpx2, Tra2a, Tra2b, Trabd, Trabd2b, Tradd, Traf1, Traf2, Traf3, Traf3ip2, Traf3ip3,
Traf4, Traf5, Traf7, Trafd1, Traip, Traj11, Traj21, Traj27, Traj52, Traj56, Traj57, Trak1, Trak2, Tram2, Trank1, Trap1, Trappc1, Trappc10, Trappc11, Trappc12, Trappc13, Trappc2b, Trappc2l, Trappc6b, Trappc8,
Trappc9, Trav12-2, Trav13-2, Trav18, Trav8d-2, Trbj2-7, Trbv13-2, Trbv19, Trbv31, Trdv5, Treml1, Treml2, Trex1, Trf, Trib1, Trib2, Trib3, Tril, Trim12a, Trim13, Trim14, Trim15, Trim16, Trim17, Trim2,
Trim23, Trim24, Trim25, Trim26, Trim28, Trim3, Trim32, Trim34a, Trim34b, Trim35, Trim36, Trim37, Trim39, Trim44, Trim45, Trim46, Trim47, Trim52, Trim55, Trim56, Trim59, Trim6, Trim62, Trim66, Trim67,
Trim68, Trim7, Trim71, Trim72, Trio, Triobp, Trip11, Trip12, Trip13, Trip4, Trip6, Trir, Trmo, Trmt1, Trmt10a, Trmt10b, Trmt10c, Trmt11, Trmt112, Trmt13, Trmt1l, Trmt2a, Trmt44, Trmt61a, Trmt9b,
Trmu, Trnau1ap, Trnp1, Trp53, Trp53bp1, Trp53bp2, Trp53i13, Trp53inp1, Trp53inp2, Trp53rka, Trp53rkb, Trp73, Trpa1, Trpc2, Trpc4ap, Trpc6, Trpm1, Trpm3, Trpm5, Trpm6, Trpm7, Trpm8, Trps1, Trpv2, Trpv4,
Trpv5, Trrap, Trub1, Trub2, Tsacc, Tsc1, Tsc2, Tsc22d1, Tsc22d2, Tsc22d4, Tsen2, Tsen34, Tsen54, Tsfm, Tsg101, Tshr, Tshz2, Tsku, Tsn, Tsnaxip1, Tspan1, Tspan12, Tspan13, Tspan14, Tspan3,
Tspan31, Tspan32, Tspan33, Tspan5, Tspan9, Tspear, Tspo2, Tspoap1, Tspyl3, Tspyl4, Tsr1, Tsr2, Tsr3, Tssc4, Tssk6, Tst, Tstd1, Tstd2, Ttbk2, Ttc12, Ttc13, Ttc14, Ttc16, Ttc19, Ttc21a,
Ttc21b, Ttc22, Ttc23, Ttc23l, Ttc24, Ttc27, Ttc28, Ttc29, Ttc3, Ttc33, Ttc36, Ttc39a, Ttc39b, Ttc39c, Ttc4, Ttc41, Ttc7, Ttc7b, Ttc8, Ttc9, Ttc9b, Ttc9c, Ttf1, Tti1, Tti2,
Ttk, Ttl, Ttll10, Ttll11, Ttll12, Ttll13, Ttll4, Ttll5, Ttll6, Ttll7, Ttll8, Ttll9, Ttn, Ttpa, Ttpal, Ttyh1, Ttyh2, Ttyh3, Tub, Tuba1a, Tuba1b, Tuba1c, Tuba4a, Tubal3, Tubb2a,
Tubb2b, Tubb3, Tubb4b, Tubb5, Tube1, Tubg2, Tubgcp2, Tubgcp3, Tubgcp4, Tubgcp6, Tufm, Tuft1, Tulp1, Tulp2, Tulp4, Tunar, Tusc1, Tusc2, Tut4, Tut7, Tvp23a, Twf1, Twf2, Twist1, Twnk,
Txlng, Txn1, Txn2, Txndc11, Txndc12, Txndc16, Txndc9, Txnip, Txnl1, Txnl4a, Txnl4b, Txnrd1, Txnrd2, Tyk2, Tyro3, Tyw1, Tyw2, Tyw3, Tyw5, U2af1, U2af2, U2surp, U90926, Uaca, Uap1,
Uap1l1, Uba1, Uba2, Uba5, Uba52, Uba6, Uba7, Ubac1, Ubald2, Ubap1, Ubap2, Ubap2l, Ubash3a, Ubash3b, Ubc, Ube2a, Ube2b, Ube2c, Ube2d1, Ube2d2a, Ube2d3, Ube2dnl1, Ube2e1, Ube2e2, Ube2e3,
Ube2f, Ube2g1, Ube2g2, Ube2h, Ube2i, Ube2j1, Ube2j2, Ube2k, Ube2l6, Ube2m, Ube2o, Ube2q1, Ube2q2, Ube2r2, Ube2s, Ube2t, Ube2v1, Ube2w, Ube2z, Ube3b, Ube3c, Ube3d, Ube4a, Ube4b, Ubfd1,
Ubl3, Ubl4a, Ubl5, Ubl7, Ublcp1, Ubn1, Ubox5, Ubp1, Ubqln2, Ubqln4, Ubr1, Ubr2, Ubr4, Ubr5, Ubtd2, Ubxn1, Ubxn10, Ubxn11, Ubxn2a, Ubxn4, Ubxn6, Ubxn8, Uchl1, Uchl4, Uchl5,
Uck1, Uck2, Uckl1, Ucp1, Ucp2, Ucp3, Uevld, Ufd1, Ufl1, Ufsp1, Ufsp2, Ugcg, Ugdh, Uggt1, Uggt2, Ugp2, Ugt1a6a, Ugt1a6b, Ugt1a8, Ugt1a9, Ugt3a1, Ugt3a2, Uhmk1, Uhrf1, Uhrf2,
Ulbp1, Ulk1, Ulk2, Ulk4, Umad1, Unc119, Unc13a, Unc13b, Unc13d, Unc45a, Unc50, Unc5a, Unc5b, Unc5c, Unc79, Unc80, Unc93b1, Uncx, Ung, Unk, Unkl, Upf2, Upf3a, Upk2, Upk3bl,
Upp1, Upp2, Uqcc1, Uqcc2, Uqcc3, Uqcc4, Uqcc6, Uqcr10, Uqcr11, Uqcrb, Uqcrc1, Uqcrc2, Uqcrfs1, Uqcrh, Uqcrq, Urah, Urgcp, Urm1, Urod, Use1, Usf1, Usf2, Usf3, Ush1g, Usp1,
Usp10, Usp12, Usp14, Usp15, Usp16, Usp17lb, Usp17lc, Usp17le, Usp18, Usp19, Usp2, Usp20, Usp21, Usp22, Usp24, Usp27x, Usp28, Usp3, Usp30, Usp31, Usp32, Usp33, Usp34, Usp35, Usp36,
Usp37, Usp38, Usp39, Usp4, Usp42, Usp43, Usp44, Usp45, Usp46, Usp48, Usp49, Usp5, Usp53, Usp54, Usp6nl, Usp9x, Uspl1, Ust, Utp14b, Utp15, Utp23, Utp25, Utp3, Uvrag, Uvssa,
Vamp1, Vamp2, Vamp4, Vamp8, Vangl1, Vangl2, Vapa, Vars1, Vars2, Vash2, Vasn, Vasp, Vat1l, Vav2, Vav3, Vax1, Vcam1, Vcan, Vcf1, Vcl, Vcp, Vcpkmt, Vdac1, Vdac2, Vdac3,
Vdr, Vegfa, Vegfb, Vegfc, Vegfd, Vezf1, Vezt, Vgf, Vgll2, Vgll3, Vgll4, Vhl, Vim, Vipas39, Virma, Vit, Vkorc1l1, Vldlr, Vma12, Vmac, Vmn1r202, Vmn1r213, Vmn1r223, Vmn1r32, Vmn1r4,
Vmn1r77, Vmn1r86, Vmp1, Vnn1, Vopp1, Vpreb1a, Vpreb3, Vps11, Vps13a, Vps13b, Vps13c, Vps13d, Vps25, Vps26a, Vps26b, Vps26c, Vps28, Vps29, Vps33a, Vps35, Vps35l, Vps36, Vps37a, Vps37b, Vps37c,
Vps4a, Vps50, Vps51, Vps52, Vps53, Vps54, Vps72, Vps8, Vps9d1, Vrk2, Vrk3, Vrtn, Vsig10, Vsir, Vsnl1, Vstm2l, Vstm4, Vstm5, Vsx2, Vta1, Vtcn1, Vti1b, Vwa1, Vwa3a, Vwa3b,
Vwa5a, Vwa5b1, Vwa8, Vwf, Wapl, Wars1, Wars2, Wasf1, Wasf2, Washc1, Washc2, Washc5, Wbp11, Wbp1l, Wbp2, Wbp4, Wdcp, Wdfy1, Wdfy2, Wdfy3, Wdhd1, Wdpcp, Wdr1, Wdr11, Wdr12,
Wdr13, Wdr17, Wdr25, Wdr26, Wdr3, Wdr31, Wdr33, Wdr35, Wdr36, Wdr37, Wdr38, Wdr4, Wdr41, Wdr44, Wdr45, Wdr45b, Wdr46, Wdr47, Wdr5, Wdr53, Wdr54, Wdr55, Wdr5b, Wdr62, Wdr64,
Wdr7, Wdr73, Wdr75, Wdr76, Wdr77, Wdr81, Wdr82, Wdr83, Wdr83os, Wdr86, Wdr89, Wdr90, Wdr91, Wdr93, Wdr95, Wdsub1, Wdtc1, Wee2, Wfdc2, Wfdc8, Wfikkn2, Wfs1, Whamm, Whrn, Wif1,
Wipf1, Wipf2, Wipi1, Wipi2, Wiz, Wls, Wnk1, Wnk4, Wnt10a, Wnt10b, Wnt11, Wnt16, Wnt2, Wnt2b, Wnt3, Wnt5a, Wnt5b, Wnt6, Wnt7a, Wnt7b, Wnt8a, Wnt9a, Wrap53, Wrn, Wsb1,
Wsb2, Wtap, Wtip, Wwc2, Wwox, Wwp1, Wwp2, Wwtr1, Xab2, Xaf1, Xbp1, Xcr1, Xiap, Xkr5, Xkr6, Xndc1, Xntrpc, Xpa, Xpnpep1, Xpnpep2, Xpo1, Xpo4, Xpo5, Xpo6, Xpo7,
Xpot, Xrcc2, Xrcc4, Xrcc5, Xrcc6, Xrn1, Xrn2, Xrra1, Xtbd1, Xylb, Xylt1, Yap1, Yars1, Yars2, Ybx1, Ybx2, Ybx3, Ydjc, Yeats2, Yeats4, Yes1, Yif1a, Yif1b, Yipf1, Yipf3,
Yipf5, Yipf6, Yjefn3, Yju2, Yju2b, Ylpm1, Yme1l1, Yod1, Ypel1, Ypel2, Ypel3, Yrdc, Ythdc1, Ythdf2, Ythdf3, Ywhab, Ywhae, Ywhag, Ywhah, Ywhaq, Ywhaz, Yy2, Zap70, Zbed3, Zbed4,
Zbtb1, Zbtb10, Zbtb11, Zbtb12, Zbtb17, Zbtb18, Zbtb2, Zbtb20, Zbtb21, Zbtb24, Zbtb25, Zbtb26, Zbtb32, Zbtb33, Zbtb34, Zbtb35, Zbtb37, Zbtb38, Zbtb39, Zbtb4, Zbtb40, Zbtb41, Zbtb42, Zbtb43, Zbtb44,
Zbtb45, Zbtb46, Zbtb47, Zbtb48, Zbtb49, Zbtb5, Zbtb6, Zbtb7a, Zbtb7b, Zbtb8os, Zbtb9, Zc2hc1a, Zc3h12a, Zc3h12c, Zc3h12d, Zc3h13, Zc3h14, Zc3h15, Zc3h6, Zc3h7a, Zc3h7b, Zc3hav1, Zc3hc1, Zcchc14, Zcchc17,
Zcchc2, Zcchc24, Zcchc3, Zcchc4, Zcchc7, Zcchc8, Zcchc9, Zcwpw1, Zdhhc1, Zdhhc11, Zdhhc12, Zdhhc13, Zdhhc14, Zdhhc15, Zdhhc17, Zdhhc18, Zdhhc19, Zdhhc2, Zdhhc20, Zdhhc22, Zdhhc23, Zdhhc24, Zdhhc3, Zdhhc4, Zdhhc5,
Zdhhc7, Zeb2, Zer1, Zfand1, Zfand2a, Zfand2b, Zfand3, Zfand4, Zfand5, Zfand6, Zfas1, Zfat, Zfc3h1, Zfhx2, Zfhx3, Zfhx4, Zfp1, Zfp1003, Zfp1004, Zfp1005, Zfp1006, Zfp1007, Zfp101, Zfp105, Zfp106,
Zfp109, Zfp11, Zfp110, Zfp111, Zfp112, Zfp113, Zfp114, Zfp119b, Zfp12, Zfp128, Zfp13, Zfp141, Zfp142, Zfp143, Zfp146, Zfp148, Zfp157, Zfp182, Zfp184, Zfp185, Zfp2, Zfp202, Zfp207, Zfp212, Zfp217,
Zfp219, Zfp229, Zfp235, Zfp236, Zfp24, Zfp248, Zfp251, Zfp26, Zfp263, Zfp266, Zfp27, Zfp273, Zfp276, Zfp277, Zfp28, Zfp280b, Zfp280d, Zfp282, Zfp287, Zfp292, Zfp296, Zfp3, Zfp300, Zfp316, Zfp318,
Zfp322a, Zfp324, Zfp326, Zfp335, Zfp341, Zfp345, Zfp346, Zfp35, Zfp354a, Zfp354c, Zfp358, Zfp36, Zfp365, Zfp367, Zfp369, Zfp36l1, Zfp36l2, Zfp36l3, Zfp37, Zfp382, Zfp383, Zfp384, Zfp385c, Zfp386, Zfp395,
Zfp397, Zfp398, Zfp40, Zfp407, Zfp408, Zfp41, Zfp410, Zfp414, Zfp418, Zfp422, Zfp423, Zfp428, Zfp429, Zfp438, Zfp442, Zfp444, Zfp446, Zfp449, Zfp451, Zfp454, Zfp456, Zfp46, Zfp462, Zfp467, Zfp473,
Zfp493, Zfp503, Zfp507, Zfp511, Zfp512, Zfp512b, Zfp513, Zfp516, Zfp518b, Zfp523, Zfp526, Zfp532, Zfp536, Zfp54, Zfp541, Zfp551, Zfp553, Zfp558, Zfp560, Zfp563, Zfp568, Zfp57, Zfp575, Zfp579, Zfp58,
Zfp580, Zfp592, Zfp593, Zfp597, Zfp599, Zfp60, Zfp600, Zfp606, Zfp607b, Zfp608, Zfp609, Zfp61, Zfp617, Zfp618, Zfp619, Zfp62, Zfp623, Zfp629, Zfp638, Zfp639, Zfp64, Zfp644, Zfp646, Zfp65, Zfp652,
Zfp653, Zfp655, Zfp658, Zfp661, Zfp663, Zfp664, Zfp667, Zfp668, Zfp672, Zfp677, Zfp688, Zfp689, Zfp69, Zfp691, Zfp7, Zfp703, Zfp704, Zfp706, Zfp707, Zfp708, Zfp709, Zfp710, Zfp711, Zfp712, Zfp729a,
Zfp74, Zfp740, Zfp747l1, Zfp748, Zfp750, Zfp758, Zfp759, Zfp763, Zfp764, Zfp764l1, Zfp768, Zfp770, Zfp771, Zfp773, Zfp777, Zfp784, Zfp787, Zfp790, Zfp791, Zfp799, Zfp804b, Zfp808, Zfp809, Zfp81, Zfp819,
Zfp82, Zfp820, Zfp825, Zfp827, Zfp830, Zfp839, Zfp84, Zfp846, Zfp85, Zfp850, Zfp865, Zfp866, Zfp867, Zfp868, Zfp87, Zfp871, Zfp882, Zfp91, Zfp93, Zfp933, Zfp935, Zfp936, Zfp940, Zfp942, Zfp943,
Zfp945, Zfp947, Zfp949, Zfp950, Zfp951, Zfp952, Zfp956, Zfp958, Zfp960, Zfp961, Zfp971, Zfp972, Zfp974, Zfp975, Zfp982, Zfp984, Zfp985, Zfp988, Zfp989, Zfp990, Zfp995, Zfp998, Zfpl1, Zfpm1, Zfpm2,
Zfr, Zfr2, Zfyve16, Zfyve19, Zfyve26, Zfyve9, Zglp1, Zgpat, Zgrf1, Zhx2, Zhx3, Zic1, Zic3, Zim1, Zkscan1, Zkscan14, Zkscan16, Zkscan2, Zkscan4, Zkscan5, Zkscan6, Zkscan8, Zmat1, Zmat3, Zmat4,
Zmat5, Zmiz1, Zmiz2, Zmpste24, Zmym2, Zmym3, Zmym4, Zmym5, Zmym6, Zmynd10, Zmynd11, Zmynd12, Zmynd15, Zmynd19, Zmynd8, Znfx1, Zng1, Znhit1, Znhit6, Znrd2, Znrf1, Znrf2, Znrf3, Zp1, Zp3,
Zpbp, Zpbp2, Zpr1, Zranb1, Zranb2, Zranb3, Zrsr2, Zrsr2-ps1, Zscan10, Zscan12, Zscan2, Zscan22, Zscan25, Zscan26, Zscan29, Zswim1, Zswim3, Zswim4, Zswim5, Zswim6, Zswim7, Zswim8, Zswim9, Zup1, Zw10,
Zwilch, Zwint, Zxdc, Zyg11a, Zyx, Zzef1, Zzz3
